amyotrophic lateral sclerosis type 12
Mus musculus, Alliance of Genome Resources disease annotations

An amyotrophic lateral sclerosis that has material basis in mutation in the OPTN gene on chromosome 10.

Identifier: DOID:0060203
Synonyms: ALS12; amyotrophic lateral sclerosis 12; amyotrophic lateral sclerosis 12 with or without frontotemporal dementia
Parent terms: is a amyotrophic lateral sclerosis
Evidence codes: IEA electronic annotation

Associated genes (1):
- Optn (optineurin): implicated via orthology, IEA based on OPTN (Hsa)
